Estazolam
Homo sapiens, Harmonizome dataset HMDB Metabolites of Enzymes

A triazolo[4,3-a][1,4]benzodiazepine having a phenyl group at position 6 and a chloro substituent at position 8. A short-acting benzodiazepine with general properties similar to diazepam, it is given by mouth as a hypnotic in the short-term management of insomnia. (Chemical Entities of Biological Interest Ontology, CHEBI_4858)

Link: http://www.hmdb.ca/metabolites/HMDB15346
Set type: metabolite
Association: protein-metabolite associations by manual literature curation
Measurement: association by literature curation

Genes (17):
- GABRA1 (gamma-aminobutyric acid type A receptor subunit alpha1)
- GABRA3 (gamma-aminobutyric acid type A receptor subunit alpha3)
- CYP3A4 (cytochrome P450 family 3 subfamily A member 4)
- GABRG2 (gamma-aminobutyric acid type A receptor subunit gamma2)
- GABRR3 (gamma-aminobutyric acid type A receptor subunit rho3)
- GABRA2 (gamma-aminobutyric acid type A receptor subunit alpha2)
- GABRD (gamma-aminobutyric acid type A receptor subunit delta)
- GABRB2 (gamma-aminobutyric acid type A receptor subunit beta2)
- GABRR2 (gamma-aminobutyric acid type A receptor subunit rho2)
- GABRB3 (gamma-aminobutyric acid type A receptor subunit beta3)
- GABRG1 (gamma-aminobutyric acid type A receptor subunit gamma1)
- GABRR1 (gamma-aminobutyric acid type A receptor subunit rho1)
- GABRG3 (gamma-aminobutyric acid type A receptor subunit gamma3)
- GABRP (gamma-aminobutyric acid type A receptor subunit pi)
- GABRE (gamma-aminobutyric acid type A receptor subunit epsilon)
- GABRB1 (gamma-aminobutyric acid type A receptor subunit beta1)
- GABRA5 (gamma-aminobutyric acid type A receptor subunit alpha5)
